Organism: Xenopus laevis
Source: Gene Ontology annotations
Aspect: biological process
Evidence codes: IDA direct assay; IEA electronic annotation; IMP mutant phenotype; ISS sequence or structural similarity

Genes annotated directly (4):
- pou2f1.S (POU class 2 homeobox 1 S homeolog): acts upstream of or within, IMP PMID:10200537
- akt1.S (AKT serine/threonine kinase 1 S homeolog): acts upstream of or within, ISS
- pax8.L (paired box 8 L homeolog): acts upstream of or within, ISS
- c2h2orf49.L (chromosome 2 C2orf49 homolog L homeolog): acts upstream of or within, IDA PMID:16680723

Genes annotated directly: acts upstream of or within, IEA (95):
- agtr2.L (angiotensin II receptor type 2 L homeolog)
- apaf1.L
- atf4.L (activating transcription factor 4 L homeolog)
- atf4.S (activating transcription factor 4 S homeolog)
- atf5.2.S (activating transcription factor 5, gene 2 S homeolog)
- atm.L (ATM serine/threonine kinase L homeolog)
- bak1.S (BCL2 antagonist/killer 1 S homeolog)
- bax.L (BCL2-associated X protein L homeolog)
- bax.S (BCL2-associated X protein S homeolog)
- bcl10.L (BCL10, immune signaling adaptor L homeolog)
- bcl10.S (BCL10, immune signaling adaptor S homeolog)
- bcl2.L (B-cell CLL/lymphoma 2 L homeolog)
- bcl2.S (B-cell CLL/lymphoma 2 S homeolog)
- bcl2l1.S (BCL2 like 1 S homeolog)
- bcl2l10.L (BCL2 like 10 L homeolog)
- bcl2l10.S (BCL2 like 10 S homeolog)
- bcl2l12.L (BCL2-like 12 (proline rich) L homeolog)
- bcl2l12.S (BCL2-like 12 (proline rich) S homeolog)
- bcl2l13.L (BCL2-like 13 (apoptosis facilitator) L homeolog)
- bcl2l14.S (BCL2-like 14 (apoptosis facilitator) S homeolog)
- bcl2l2.L (BCL2-like 2 L homeolog)
- bcl2l2.S (BCL2-like 2 S homeolog)
- bcl6.L (BCL6, transcription repressor L homeolog)
- bcl6.S (BCL6, transcription repressor S homeolog)
- bid.L (BH3 interacting domain death agonist L homeolog)
- bid.S (BH3 interacting domain death agonist S homeolog)
- birc2.L (baculoviral IAP repeat containing 2 L homeolog)
- birc2.S (baculoviral IAP repeat containing 2 S homeolog)
- bok.L (BCL2 family apoptosis regulator BOK L homeolog)
- bok.S (BCL2 family apoptosis regulator BOK S homeolog)
- caap1.L (caspase activity and apoptosis inhibitor 1 L homeolog)
- card11.L (caspase recruitment domain family member 11 L homeolog)
- card14.L (caspase recruitment domain family member 14 L homeolog)
- card19.L (caspase recruitment domain family member 19 L homeolog)
- card9.L (caspase recruitment domain family member 9 L homeolog)
- card9.S (caspase recruitment domain family member 9 S homeolog)
- casp1.L (caspase 1 L homeolog)
- casp1.S (caspase 1 S homeolog)
- casp10.L (caspase 10 L homeolog)
- casp10.S (caspase 10 S homeolog)
- casp2.L (caspase 2 L homeolog)
- casp8.L (caspase 8 L homeolog)
- casp9.S (caspase 9 S homeolog)
- cd44.L (CD44 molecule (IN blood group) L homeolog)
- cd44.S (CD44 molecule (IN blood group) S homeolog)
- cflar.L (CASP8 and FADD like apoptosis regulator L homeolog)
- cflar.S (CASP8 and FADD like apoptosis regulator S homeolog)
- cradd.2.S (CASP2 and RIPK1 domain containing adaptor with death, gene 2 S homeolog)
- dedd.L (death effector domain containing L homeolog)
- dedd.S (death effector domain containing S homeolog)
- dedd2.L (death effector domain containing 2 L homeolog)
- dedd2.S (death effector domain containing 2 S homeolog)
- dlg5.L (discs large homolog 5 L homeolog)
- fadd.L (Fas associated via death domain L homeolog)
- fadd.S (Fas associated via death domain S homeolog)
- hnrnpk.L (heterogeneous nuclear ribonucleoprotein K L homeolog)
- hnrnpk.S (heterogeneous nuclear ribonucleoprotein K S homeolog)
- lrp6.L (LDL receptor related protein 6 L homeolog)
- mcl1.L (MCL1, BCL2 family apoptosis regulator L homeolog)
- mcl1.S (MCL1, BCL2 family apoptosis regulator S homeolog)
- nlrc3.L (NLR family, CARD domain containing 3 L homeolog)
- nlrc4.L (NLR family, CARD domain containing 4 L homeolog)
- nod1.S (nucleotide binding oligomerization domain containing 1 S homeolog)
- nod2.L (nucleotide-binding oligomerization domain-containing protein 2 L homeolog)
- notch3.L (notch 3 L homeolog)
- pea15.L (proliferation and apoptosis adaptor protein 15 L homeolog)
- pea15.S (proliferation and apoptosis adaptor protein 15 S homeolog)
- ppp1r13b.L (protein phosphatase 1 regulatory subunit 13B L homeolog)
- ppp1r13l.L (protein phosphatase 1 regulatory subunit 13 like L homeolog)
- ppp1r13l.S (protein phosphatase 1 regulatory subunit 13 like S homeolog)
- pycard.L (PYD and CARD domain containing L homeolog)
- ripk2.L (receptor interacting serine/threonine kinase 2 L homeolog)
- ripk2.S (receptor interacting serine/threonine kinase 2 S homeolog)
- sphk1.L (sphingosine kinase 1 L homeolog)
- sphk2.L (sphingosine kinase 2 L homeolog)
- sphk2.S (sphingosine kinase 2 S homeolog)
- stat1.L (signal transducer and activator of transcription 1 L homeolog)
- stat1.S (signal transducer and activator of transcription 1 S homeolog)
- stat4.L (signal transducer and activator of transcription 4 L homeolog)
- tnfaip8.L (TNF alpha induced protein 8 L homeolog)
- tnfaip8.S (TNF alpha induced protein 8 S homeolog)
- tnfaip8l2.L (TNF alpha induced protein 8 like 2 L homeolog)
- tnfaip8l2.S (TNF alpha induced protein 8 like 2 S homeolog)
- tnfaip8l3.L (TNF alpha induced protein 8 like 3 L homeolog)
- tnfaip8l3.S (TNF alpha induced protein 8 like 3 S homeolog)
- tp53bp2.L (tumor protein p53 binding protein 2 L homeolog)
- tp53bp2.S (tumor protein p53 binding protein 2 S homeolog)
- traf2.L (TNF receptor associated factor 2 L homeolog)
- traf2.S (TNF receptor associated factor 2 S homeolog)
- traf3.L (TNF receptor associated factor 3 L homeolog)
- traf3.S (TNF receptor associated factor 3 S homeolog)
- traf4.L (TNF receptor associated factor 4 L homeolog)
- traf5.L (TNF receptor associated factor 5 L homeolog)
- traf6.L (TNF receptor associated factor 6 L homeolog)
- traf6.S (TNF receptor associated factor 6 S homeolog)

Further genes annotated to more specific terms (107):
- abl1.S (ABL proto-oncogene 1, non-receptor tyrosine kinase S homeolog)
- angpt1.L (angiopoietin 1 L homeolog)
- angpt1.S (angiopoietin 1 S homeolog)
- api5.L (apoptosis inhibitor 5 L homeolog)
- api5.S (apoptosis inhibitor 5 S homeolog)
- aurkb.L (aurora kinase B L homeolog)
- aurkb.S (aurora kinase B S homeolog)
- axl.L (AXL receptor tyrosine kinase L homeolog)
- axl.S (AXL receptor tyrosine kinase S homeolog)
- birc5.L (baculoviral IAP repeat containing 5 L homeolog)
- birc5l.L (baculoviral IAP repeat-containing 5 like L homeolog)
- birc5l.S (baculoviral IAP repeat-containing 5 like S homeolog)
- birc6.L (baculoviral IAP repeat containing 6 L homeolog)
- birc6.S (baculoviral IAP repeat containing 6 S homeolog)
- birc7.L (baculoviral IAP repeat containing 7 L homeolog)
- birc7.S (baculoviral IAP repeat containing 7 S homeolog)
- bnip3.L (BCL2/adenovirus E1B 19kDa interacting protein 3 L homeolog)
- bnip3.S (BCL2/adenovirus E1B 19kDa interacting protein 3 S homeolog)
- bnip3l.L (BCL2/adenovirus E1B 19kDa interacting protein 3-like L homeolog)
- btg1.S (B-cell translocation gene 1, anti-proliferative S homeolog)
- cdk5.L (cyclin-dependent kinase 5 L homeolog)
- chd8.L (chromodomain helicase DNA binding protein 8 L homeolog)
- chd8.S (chromodomain helicase DNA binding protein 8 S homeolog)
- ciapin1.L (cytokine induced apoptosis inhibitor 1 L homeolog)
- clcf1.L (cardiotrophin- ike cytokine factor 1 L homeolog)
- cops5.S (COP9 signalosome subunit 5 S homeolog)
- crlf1.L (cytokine receptor-like factor 1 L homeolog)
- crlf1.S (cytokine receptor-like factor 1 S homeolog)
- ddx3x.S (DEAD-box helicase 3 X-linked S homeolog)
- diablo.L (diablo, IAP-binding mitochondrial protein L homeolog)
- diablo.S (diablo, IAP-binding mitochondrial protein S homeolog)
- erbb4.L (erb-b2 receptor tyrosine kinase 4 L homeolog)
- erbb4.S (erb-b2 receptor tyrosine kinase 4 S homeolog)
- faim.L
- fbxw7.L (F-box and WD repeat domain containing 7 L homeolog)
- fbxw7.S (F-box and WD repeat domain containing 7 S homeolog)
- flcn.S (folliculin S homeolog)
- foxb1.S (forkhead box B1 S homeolog)
- foxo1.L (forkhead box O1 L homeolog)
- foxo3.L (forkhead box O3 L homeolog)
- gclc.L (glutamate-cysteine ligase, catalytic subunit L homeolog)
- gclc.S (glutamate-cysteine ligase, catalytic subunit S homeolog)
- gdnf.L (glial cell derived neurotrophic factor L homeolog)
- hax1.L (HCLS1 associated protein X-1 L homeolog)
- hes4.L (hes family bHLH transcription factor 4 L homeolog)
- hes4.S (hes family bHLH transcription factor 4 S homeolog)
- hgf.L (hepatocyte growth factor L homeolog)
- hgf.S (hepatocyte growth factor S homeolog)
- htra2.S (htra serine peptidase 2 S homeolog)
- hyou1.L (hypoxia up-regulated 1 L homeolog)
- hyou1.S (hypoxia up-regulated 1 S homeolog)
- kif14.L (kinesin family member 14 L homeolog)
- kif14l.L (kinesin family member 14 like L homeolog)
- klhl20.L (kelch like family member 20 L homeolog)
- lamtor5.S (late endosomal/lysosomal adaptor, MAPK and MTOR activator 5 S homeolog)
- mapk7.L (mitogen-activated protein kinase 7 L homeolog)
- mdm2.L (MDM2 proto-oncogene L homeolog)
- mdm2.S (MDM2 proto-oncogene S homeolog)
- mdm4.S (MDM4, p53 regulator S homeolog)
- melk.L (maternal embryonic leucine zipper kinase L homeolog)
- mtdh.L (metadherin L homeolog)
- mtdh.S (metadherin S homeolog)
- naa38.L (N(alpha)-acetyltransferase 38, NatC auxiliary subunit L homeolog)
- naa38.S (N(alpha)-acetyltransferase 38, NatC auxiliary subunit S homeolog)
- naip.2.L (NLR family apoptosis inhibitory protein gene 2 L homeolog)
- ndnf.L (neuron-derived neurotrophic factor L homeolog)
- pcsk9.L (proprotein convertase subtilisin/kexin type 9 L homeolog)
- pcsk9.S (proprotein convertase subtilisin/kexin type 9 S homeolog)
- phip.L (pleckstrin homology domain interacting protein L homeolog)
- phip.S (pleckstrin homology domain interacting protein S homeolog)
- phlda1.L (pleckstrin homology-like domain, family A, member 1 L homeolog)
- phlda2.L (pleckstrin homology-like domain, family A, member 2 L homeolog)
- pik3r1.S (phosphoinositide-3-kinase regulatory subunit 1 S homeolog)
- pim1.L (Pim-1 proto-oncogene, serine/threonine kinase L homeolog)
- pim1.S (Pim-1 proto-oncogene, serine/threonine kinase S homeolog)
- pim3.L (Pim-3 proto-oncogene, serine/threonine kinase L homeolog)
- pim3.S (Pim-3 proto-oncogene, serine/threonine kinase S homeolog)
- plekhn1.L (pleckstrin homology domain containing N1 L homeolog)
- plekhn1.S (pleckstrin homology domain containing N1 S homeolog)
- plk1.S (polo like kinase 1 S homeolog)
- ptk2b.S (protein tyrosine kinase 2 beta S homeolog)
- rbm5.L (RNA binding motif protein 5 L homeolog)
- rbm5.S (RNA binding motif protein 5 S homeolog)
- rela.L (RELA proto-oncogene, NF-kB subunit L homeolog)
- rhbdd1.L (rhomboid domain containing 1 L homeolog)
- rilpl1.L (Rab interacting lysosomal protein-like 1 L homeolog)
- slc35f6.L (solute carrier family 35 member F6 L homeolog)
- slc35f6.S (solute carrier family 35 member F6 S homeolog)
- stat3.2.L (signal transducer and activator of transcription 3, gene 2 L homeolog)
- stat3.L (signal transducer and activator of transcription 3 gene 1 L homeolog)
- syvn1.L (synoviolin 1 L homeolog)
- syvn1.S (synoviolin 1 S homeolog)
- tfap2b.L (transcription factor AP-2 beta L homeolog)
- tmbim6.S (transmembrane BAX inhibitor motif containing 6 S homeolog)
- tnfrsf12a.L (tumor necrosis factor receptor superfamily member 12A L homeolog)
- tnfrsf12a.S (tumor necrosis factor receptor superfamily member 12A S homeolog)
- tnfsf10.L (TNF superfamily member 10 L homeolog)
- tnfsf10.S (TNF superfamily member 10 S homeolog)
- tnfsf10l.L (tumor necrosis factor (ligand) superfamily, member 10 like L homeolog)
- triap1.L (TP53 regulated inhibitor of apoptosis 1 L homeolog)
- triap1.S (TP53 regulated inhibitor of apoptosis 1 S homeolog)
- vstm2l.L (V-set and transmembrane domain containing 2 like L homeolog)
- vstm2l.S (V-set and transmembrane domain containing 2 like S homeolog)
- wfs1.L (Wolfram syndrome 1 (wolframin) L homeolog)
- XB22065716.L (uncharacterized XB22065716 L homeolog)
- xbp1.L (X-box binding protein 1 L homeolog)
- xiap.L (X-linked inhibitor of apoptosis L homeolog)

GO term: regulation of apoptotic process
Any process that modulates the occurrence or rate of cell death by apoptotic process.
Identifier: GO:0042981
Parent terms: is a regulation of programmed cell death
Regulates: regulates apoptotic process
Child terms with annotated genes: positive regulation of apoptotic process (42); negative regulation of apoptotic process (82); regulation of neuron apoptotic process (20); regulation of epithelial cell apoptotic process (1); regulation of leukocyte apoptotic process (2); regulation of fibroblast apoptotic process (1); regulation of apoptotic signaling pathway (16)
